Set: TG(16:1(9Z)/18:4(6Z,9Z,12Z,15Z)/22:5(7Z,10Z,13Z,16Z,19Z))
Species: Homo sapiens
Database: Harmonizome dataset HMDB Metabolites of Enzymes
Link: http://www.hmdb.ca/metabolites/HMDB48960
Set type: metabolite
Association: protein-metabolite associations by manual literature curation
Measurement: association by literature curation

Genes (34):
- APOA1 (apolipoprotein A1)
- APOA4 (apolipoprotein A4)
- APOA5 (apolipoprotein A5)
- APOB (apolipoprotein B)
- APOC3 (apolipoprotein C3)
- APOE (apolipoprotein E)
- CD36 (CD36 molecule (CD36 blood group))
- CEL (carboxyl ester lipase)
- CES1 (carboxylesterase 1)
- CETP (cholesteryl ester transfer protein)
- CPT1A (carnitine palmitoyltransferase 1A)
- CPT1B (carnitine palmitoyltransferase 1B)
- CPT2 (carnitine palmitoyltransferase 2)
- DGAT1 (diacylglycerol O-acyltransferase 1)
- DGAT2 (diacylglycerol O-acyltransferase 2)
- LIPA (lipase A, lysosomal acid type)
- LIPC (lipase C, hepatic type)
- LIPE (lipase E, hormone sensitive type)
- LIPF (lipase F, gastric type)
- LIPG (lipase G, endothelial type)
- LPL (lipoprotein lipase)
- MGLL (monoglyceride lipase)
- MOGAT1 (monoacylglycerol O-acyltransferase 1)
- MOGAT2 (monoacylglycerol O-acyltransferase 2)
- MOGAT3 (monoacylglycerol O-acyltransferase 3)
- MTTP (microsomal triglyceride transfer protein)
- P4HB (prolyl 4-hydroxylase subunit beta)
- PLB1 (phospholipase B1)
- PNLIP (pancreatic lipase)
- PNLIPRP1 (pancreatic lipase related protein 1)
- PNLIPRP2 (pancreatic lipase related protein 2 (gene/pseudogene))
- PNPLA3 (patatin like domain 3, 1-acylglycerol-3-phosphate O-acyltransferase)
- PNPLA4 (patatin like domain 4, phospholipase and triacylglycerol lipase)
- SLC27A1 (solute carrier family 27 member 1)
